Organism: Homo sapiens
Source: Probes & Drugs

Targets (4):
- CDK2 (cyclin dependent kinase 2): cellular pActivity 7.54
- CDK4 (cyclin dependent kinase 4): cellular pActivity 6.34
- CDK5 (cyclin dependent kinase 5): cellular pActivity 7.79
- CDK6 (cyclin dependent kinase 6): cellular pActivity 7.11

Compound: TMX-1160
